Transcription factor: ZNF689 (zinc finger protein 689)
Species: Homo sapiens
Database: ChEA3 tissue library, brain
Content: genes co-expressed with the factor in samples of this tissue

Co-expressed genes (300):
RP11-263C16.2, KRT9, RP11-688D15.2, EIF4EP4, RP11-326L9.2, CCL3P1, CMA1, RLIMP1, LSM12, PRAC1, TANC1, CTB-85P21.1, XRCC5, MRPS18AP1, PCNAP1, CHIA, AKR1B1P6, GAGE10, TGFBR1, MTPAP, RP11-175G14.2, AC006449.1, AC006449.2, OR4D10, RP11-205A8.3,
LARP4B, OR5AK1P, PCDHGA4, TBC1D21, KRT8P47, GTF2IRD2B, HADHAP1, ETNK2, OR2U1P, RAP2B, CACUL1, NAPSA, RP11-552J9.1, MTND5P5, MAP1B, CSNK1A1, RP1-241P17.7, VDAC3, PSMB6, ZNF286A, TCTN3, CNOT9, RP11-748L13.2, RPL7P28, GSDME,
C1orf56, MROH5, PIWIL1, TNFRSF10A, MMS19, PSMB5, THRAP3, CPSF3, TMSB15A, SRSF3, RBMX, RP1-62D2.4, RP11-334E6.4, AC006987.4, AMT, GSTP1, TUBA1A, AL132640.1, RP4-630J13.1, FCRL3, PAFAH1B2, TUBB, PRKY, LIX1, SCUBE3,
BUB1B, ARL17B, CTC-287O8.1, CATSPERD, ILF2, CLNS1A, RPS3P1, PPP1R8P1, FAM180A, HSD3BP4, TMEM256P2, RMND1, TMEM209, SRPX2, ZNF736P7Y, PAFAH1B3, PLAA, DPYSL2, STMN1, MRPS36P4, CPNE1, CBX5, ZNF146, ANKRD10, SEPTIN6,
SUPT16H, KPNA7, AL355480.3, ATP6V0E1P1, ACAT2, SET, EIF2S3, LY96, RP11-708L7.9, RP1-281E18.1, PRDX2, LRRC30, CBR4, ELOCP20, KPNA6, RP11-286N22.8, FAM76A, PSMB3, HNRNPR, BSPH1, ZNF774, ELOVL6, CTD-2195M15.1, FBXO36, CASP2,
NUP37, CTC-235G5.2, MSH5, GBP6, TTC39C, DHX32, ZNF969P, EXOSC8, CHEK2, ADAM20P3, SEC22A, SBNO1, TMEM33, NUP43, RP11-339D20.1, TOR1AIP2, BTNL2, BBS4, RBM4, RP11-158D2.1, EFCAB3, NONO, USP22, ATIC, SNAPIN,
SLC39A9, POLR2KP1, SLC5A1, RASSF9, YTHDF2, SIAH1P1, ATP5PO, NPY1R, CXADR, SUMO2P17, DNAJC22, RP11-290L7.3, FABP5P7, GTF2IP7, CNOT1, MRPS11P1, CD180, RPL23AP90, TUBG1, CSNK2A1, LDHB, RP11-79D8.2, FER1L5, NUP107, TAF1B,
NR6A1, NSUN4, PTPN7, PSMA6, RP11-574M7.1, CXCR5, WNK3, GALM, SPMIP2, AC016629.7, XRRA1, UGT1A1, RP11-213G2.5, FAM194C, ZNF891, PRIM1, AKR1B1P1, WEE1, MIDEAS, ZNF747, BRCA1, RP11-268I9.1, CTB-95B16.1, PAPSS1, COX5BP6,
UPK3BP1, GNAI3, DYNLT1, LCMT1, PCGF1, RP11-234A1.1, RPS4Y1, LDHAL6CP, THUMPD1, ENO1, OSTC, EIF1AD, INO80D, ZNF280B, PSMB1, TEX35, NUTF2, RPL18A, MTF2, FDFT1, CDC123, MS4A1, P2RX3, XBP1P1, RBBP4P1,
BARD1, HSPD1, SEC22B, AC018638.1, LEO1, MORF4L1, PRTG, MLH1, EI24P3, ISG20, MMADHC, UBE2G1, PSMD11, RP11-305O4.2, AL365202.1, APEX1, MIMS1, ABC7-42418200C9.1, SNRPE, TRA2A, PRPF19P1, SLIT2, ALPK1, DERL2, RNF223,
SKA1, RP11-524C21.1, RP11-509M23.1, AC007325.1, SINHCAF, RBL1, DEDD, DDX47, SIVA1, IDH1, PLAC8L1, MRPL42, LRRC42, FABP2, C2orf68, OCM, PPP1R3B, FABP6, ANAPC13, RP11-16E23.4, IL10, PARP2, INAVA, GTF2F2, LSM2,
SDR16C6P, USP36, CCL28, AP000866.1, TMEM179B, ZNF728, NUDT19, LA16C-431H6.6, LCLAT1, TMEM236, MMS22L, XRCC1, CENPK, ANXA2P2, ECHS1, MAPK1IP1L, PAICS, TSPAN6, CCNF, RGS13, RRM1, CHP1, PHPT1, GSDMA, CTC-527H23.1
